microRNA set: negative regulation of cell growth (GO:0030308)
Species: Rattus norvegicus
Database: miEAA, GO Annotations indirect mature

microRNAs (22):
- rno-miR-138-5p
- rno-miR-93-5p
- rno-miR-494-3p
- rno-miR-99a-5p
- rno-miR-200a-3p
- rno-miR-27a-5p
- rno-miR-30b-5p
- rno-miR-221-3p
- rno-miR-1-3p
- rno-miR-15b-5p
- rno-miR-29a-3p
- rno-miR-146a-5p
- rno-miR-127-3p
- rno-miR-30a-5p
- rno-miR-222-3p
- rno-miR-140-5p
- rno-miR-9a-5p
- rno-miR-34a-5p
- rno-miR-16-5p
- rno-miR-106b-5p
- rno-miR-30c-5p
- rno-miR-181a-5p
